Organism: Homo sapiens
Source: Harmonizome dataset DisGeNET Gene-Disease Associations
Set type: disease
Association: gene-disease associations curated from genetic association studies
Measurement: genetic association by data aggregation from genome-wide association and other genetic association studies

Genes (110):
ABCA4, ACE, ACE2, ACRV1, ADAM17, AGT, AHSA1, AHSG, AIMP2, ANPEP, ATF2, B2M, BAG3, BCAR3, BCL2L1, BRD2, BST2, CALR, CASP1, CASP3, CBLL2, CCL2, CCL5, CD14, CD209,
CDSN, CKLF, CLEC4M, CR1, CREB1, CRK, CTRL, CTSL, CXCL1, CXCL10, CXCL6, CXCL8, EBI3, EGFR, ESR1, FCER2, FGL2, FN1, GAPDH, GNL1, GOT1, GPER1, GPT, GRAP2, HLA-A,
HLA-B, HLA-DRB1, ICAM3, IFIH1, IFNA1, IFNA13, IFNB1, IFNG, IL10, IL12RB1, IL18R1, IL2, IL6, IRF3, ISG15, MAP3K8, MAPK1, MAPK14, MASP2, MBL2, MERTK, MIP, MUL1, MX1, MYOM2,
NFIC, NLRP3, NPIPB3, OAS1, PI4KB, PLAAT4, POLDIP2, PPIA, PRKCA, PRKCB, PRKN, PRRT2, RB1, RBM45, RIPK3, RNASE2, RNASEL, RNF19A, RTN2, SARS1, SARS2, SDS, SH2D3A, SOCS3, SPECC1,
SULT1E1, THPO, TMPRSS11D, TMPRSS2, TNF, TPO, TRAF3, TRIM25, UBE2I, VTN

Gene set: Severe Acute Respiratory Syndrome
A coronavirus infectious disease and is_a respiratory system infectious disease that results_in infection located_in respiratory tract, has_agent SARS coronavirus (SARS-CoV), which is transmitted_by droplet spread of respiratory secretions, transmitted_by ingestion of contaminated food, or transmitted_by fomites. The infection has_symptom fever, has_symptom headache, has_symptom body aches, has_symptom dry cough, and has_symptom hypoxia.. Severe acute respiratory syndrome is a respiratory tract infection described as a severe respiratory illness that is transmitted especially by contact with infectious material (as respiratory droplets or body fluids), is caused by a single-stranded RNA virus of the genus Coronavirus (SARS-CoV), is characterized by fever, headache, body aches, a dry cough, and hypoxia and usually by pneumonia.|A respiratory system infectious disease and is_a coronavirus infectious disease that results_in infection located_in respiratory tract, has_agent SARS coronavirus (SARS-CoV), which is transmitted_by droplet spread of respiratory secretions, transmitted_by ingestion of contaminated food, or transmitted_by fomites. The infection has_symptom fever, has_symptom headache, has_symptom body aches, has_symptom dry cough, and has_symptom hypoxia.|A viral disorder characterized by high FEVER, dry COUGH, shortness of breath (DYSPNEA) or breathing difficulties, and atypical PNEUMONIA. A virus in the genus CORONAVIRUS is the suspected agent.|A respiratory system infectious disease that is a severe respiratory illness characterized by fever, headache, body aches, a dry cough, and hypoxia and pneumonia caused by a single-stranded RNA virus of the genus SARS coronavirus (SARS-CoV). (Experimental Factor Ontology, EFO_0000694)
Link: https://www.disgenet.org/browser/0/1/0/C1175175
